# autosomal dominant mutilating palmoplantar keratoderma with periorificial keratotic plaques

Organism: Homo sapiens
Source: Rat Genome Database disease ontology annotations
Evidence codes: IAGP association of genotype and phenotype

A mutilating palmoplantar keratoderma with periorificial keratotic plaques that has material basis in heterozygous mutation in the TRPV3 gene on chromosome 17p13.2.

Genes annotated directly (1):
- TRPV3 (transient receptor potential cation channel subfamily V member 3): IAGP from ClinVar; IAGP from OMIM; IAGP from ClinVar PMID:22405088; 2 more

Identifier: DOID:0112013
Synonyms: autosomal dominant Olmsted syndrome; mutilating palmoplantar keratoderma with periorificial keratotic plaques 1; OLMS1; Olmsted syndrome 1; PPKM1
Parent terms: is a autosomal dominant disease; is a mutilating palmoplantar keratoderma with periorificial keratotic plaques
